Organism: Mus musculus
Source: Gene Ontology annotations
Aspect: molecular function
Evidence codes: IDA direct assay

Genes annotated directly (1):
- Cmas (cytidine monophospho-N-acetylneuraminic acid synthetase): enables, IDA PMID:11479279

GO term: keto-deoxynonulosonic acid (KDN) cytidylyltransferase activity
Catalysis of the reaction: CTP + KDN = diphosphate + CMP-KDN.
Identifier: GO:0090633
Synonyms: CMP-KDN synthetase activity; cytidine 5'-monophospho-2-Keto-3-deoxy-D-glycero-D-galacto-nononic acid synthetase activity
Parent terms: is a cytidylyltransferase activity
